Phenotype: decreased systemic arterial diastolic blood pressure
Species: Mus musculus
Database: Mouse Genome Informatics, Mammalian Phenotype annotations of single-gene genotypes
Description: abnormal decrease in the pressure in the arteries between heart beats when the heart is relaxed
Identifier: MP:0006263
Synonyms: reduced diastolic blood pressure
Parent terms: is a decreased systemic arterial blood pressure

Genes whose perturbation gives this phenotype (10):
- Mirc32: Mirc32<tm1Thbr>/Mirc32<tm1Thbr> PMID:19690389
- Cnnm2 (cyclin M2): Cnnm2<tm1.1Hmik>/Cnnm2<+> PMID:28033128
- Cyp19a1 (cytochrome P450, family 19, subfamily a, polypeptide 1): Cyp19a1<tm1Esi>/Cyp19a1<tm1Esi> PMID:15178650
- Wrn (Werner syndrome RecQ like helicase): Wrn<tm1Led>/Wrn<tm1Led> PMID:16330174
- Rgs5 (regulator of G-protein signaling 5): Rgs5<tm1Cbet>/Rgs5<tm1Cbet> PMID:18212066
- Agt (angiotensinogen): Agt<tm1Afu>/Agt<tm1Afu> PMID:7989296
- Or51e1 (olfactory receptor family 51 subfamily E member 1): Or51e1<tm1Jplu>/Or51e1<tm1Jplu> PMID:38507492
- Stk39 (serine/threonine kinase 39): Stk39<tm2.1Arte>/Stk39<tm2.1Arte> PMID:25994507
- Ren1 (renin 1 structural): Ren1<tm1Bjm>/Ren1<tm1Bjm> PMID:16895910; Ren1<tm1Afu>/Ren1<tm1Afu> PMID:10617578
- Calca (calcitonin/calcitonin-related polypeptide, alpha): Calca<tm1Eme>/Calca<tm1Eme> PMID:10532808
